Disease: spinocerebellar ataxia 19/22
Species: Caenorhabditis elegans
Database: Alliance of Genome Resources disease annotations
Description: An autosomal dominant cerebellar ataxia that is characterized by mild cerebellar ataxia, cognitive impairment, myoclonus and tremor.
Identifier: DOID:0050970
Synonyms: SCA19; SCA22; spinocerebellar ataxia 19; spinocerebellar ataxia 22; spinocerebellar ataxia type 19/22
Parent terms: is a autosomal dominant cerebellar ataxia
Evidence codes: IEA electronic annotation

Associated genes (1):
- shl-1 (BTB domain-containing protein): implicated via orthology, IEA based on KCND3 (Hsa)
